DrugBank Drug Targets
Organism: Homo sapiens
Source: Harmonizome
Sets of proteins targeted by drugs by manual literature curation

(6E,11E)-HEPTADECA-6,11-DIENE-9,9-DIYLBIS(PHOSPHONIC ACID): GGPS1
2-({2-[(3R)-3-AMINOPIPERIDIN-1-YL]-4-OXOQUINAZOLIN-3(4H)-YL}METHYL)BENZONITRILE: DPP4
4-[(7R,7AS)-7-HYDROXY-1,3-DIOXOTETRAHYDRO-1H-PYRROLO[1,2-C]IMIDAZOL-2(3H)-YL]-1-NAPHTHONITRILE: AR
AC-(D)PHE-PRO-BOROHOMOORNITHINE-OH: F2
4-(Aminosulfonyl)-N-[(2,4-Difluorophenyl)Methyl]-Benzamide: CA2
Botulinum Toxin Type B: SYT2, VAMP1, VAMP2
(3E)-5-fluoro-1-[(6-fluoro-4H-1,3-benzodioxin-8-yl)methyl]-1H-indole-2,3-dione 3-oxime: MAPK10
3,5-Dichloro-4-[(4-Hydroxy-3-Isopropylphenoxy)Phenylacetic Acid: THRA, THRB
5-[(3R)-3-(5-methoxy-3',5'-dimethylbiphenyl-3-yl)but-1-yn-1-yl]-6-methylpyrimidine-2,4-diamine: DHFR
Hydralazine: AOC3, P4HA1
  The 1-hydrazino derivative of phthalazine; a direct-acting vasodilator that is used as an antihypertensive agent. (Chemical Entities of Biological Interest Ontology, CHEBI_5775)
2-Methoxy-3-Isopropylpyrazine: LCN9
(S)-2-METHYL-1-[(4-METHYL-5-ISOQUINOLINE)SULFONYL]-HOMOPIPERAZINE: PKIA, PRKACA, ROCK1
PHENYL-5-(1H-PYRAZOL-3-YL)-1,3-THIAZOLE: HPGDS
(2S)-6-(2,4-DIAMINO-6-ETHYLPYRIMIDIN-5-YL)-2-(3,5-DIFLUOROPHENYL)-4-(3-METHOXYPROPYL)-2H-1,4-BENZOXAZIN-3(4H)-ONE: REN
  A benzoxazine that has formula C24H25F2N5O3. (Chemical Entities of Biological Interest Ontology, CHEBI_40044)
(4ar,6s,8ar)-11-[8-(1,3-Dioxo-1,3-Dihydro-2h-Isoindol-2-Yl)Octyl]-6-Hydroxy-3-Methoxy-5,6,9,10-Tetrahydro-4ah-[1]Benzofuro[3a,3,2-Ef][2]Benzazepin-11-Ium: ACHE
Aminophosphonic Acid-Guanylate Ester: CDC42
N-Propyl Isocyanide: MB
Methyl aminolevulinate: FCGR1A
N-(4-CARBAMIMIDOYL-3-CHORO-PHENYL)-2-HYDROXY-3-IODO-5-METHYL-BENZAMIDE: PLAU
1-METHYL-3-PHENYL-1H-PYRAZOL-5-YLSULFAMIC ACID: PTPN1
2-(1,1-DIMETHYLETHYL)9-FLUORO-3,6-DIHYDRO-7H-BENZ[H]-IMIDAZ[4,5-F]ISOQUINOLIN-7-ONE: DAPK3, JAK1, JAK2, JAK3, TYK2
S-METHYL-4,5,6,7-TETRABROMO-BENZIMIDAZOLE: CSNK2A1
(21S)-1AZA-4,4-DIMETHYL-6,19-DIOXA-2,3,7,20-TETRAOXOBICYCLO[19.4.0] PENTACOSANE: FKBP1A
Isopentyl Pyrophosphate: FDPS
4-[(3S)-1-AZABICYCLO[2.2.2]OCT-3-YLAMINO]-3-(1H-BENZIMIDAZOL-2-YL)-6-CHLOROQUINOLIN-2(1H)-ONE: CHEK1
(2E,4E)-11-METHOXY-3,7,11-TRIMETHYLDODECA-2,4-DIENOIC ACID: NCOA2, NR1H3, RXRB
(2S)-N-[(3Z)-5-CYCLOPROPYL-3H-PYRAZOL-3-YLIDENE]-2-[4-(2-OXOIMIDAZOLIDIN-1-YL)PHENYL]PROPANAMIDE: CCNA2
  An imidazolidinone that has formula C18H19N5O2. (Chemical Entities of Biological Interest Ontology, CHEBI_40128)
VX-702: IL1B, IL6, MAPK14, TNF
PARA-NITROPHENYL PHOSPHONOBUTANOYL D-ALANINE: IGHG1
(1R)-2-METHYL-1-(PHENYLMETHYL)PROPYL[(1S)-1-FORMYLPENTYL]CARBAMATE: CTSK
